Organism: Homo sapiens
Source: miEAA, HMDD precursor

microRNAs (41):
hsa-let-7a-5p hsa-mir-107 hsa-mir-10b hsa-mir-130a hsa-mir-143 hsa-mir-145 hsa-mir-146a hsa-mir-146b hsa-mir-150 hsa-mir-152 hsa-mir-155 hsa-mir-15b hsa-mir-195 hsa-mir-19a hsa-mir-200a hsa-mir-200b hsa-mir-204 hsa-mir-205 hsa-mir-21 hsa-mir-210 hsa-mir-214 hsa-mir-215 hsa-mir-218-1 hsa-mir-218-2 hsa-mir-27b
hsa-mir-29a hsa-mir-29c hsa-mir-31 hsa-mir-320a hsa-mir-328 hsa-mir-34a hsa-mir-373 hsa-mir-376c hsa-mir-425 hsa-mir-429 hsa-mir-483 hsa-mir-634 hsa-mir-644a hsa-mir-744 hsa-mir-93 hsa-mir-98

microRNA set: Cervical Neoplasms
